Transcription factor: ATOH8 (atonal bHLH transcription factor 8)
Species: Homo sapiens
Database: ChEA3 tissue library, cervix
Content: genes co-expressed with the factor in samples of this tissue

Co-expressed genes (300):
PRRX2, FOXL2, RAB3IL1, VASN, SGCA, OSR2, CYB5R3, BAMBI, SNPH, LMO4, ASCL1, LCNL1, RTN4RL1, ROR2, SMPD1, TPM2, LRP3, GAS1, ANO10, CD81, ZNF521, MRAS, GATA5, SSC5D, DUX4L26,
SAP30L, GPX4, ZCCHC24, CLDN23, DDAH2, CCDC102A, TEF, RCN3, FAM171A2, ALAD, FBH1, PLPP1, LDB1, FBLN1, CRYAB, HPD, CCDC107, DBN1, CTXN1, TBX3, SYT7, UBQLNL, EVA1B, NAB2, ADI1,
HOMER3, DLX3, HOXD11, TSPAN9, NKX2-1, GJD3, OR13E1P, GPER1, OAF, SNCG, PARVA, PLSCR4, HSPB6, ZBTB22, CD248, SDF4, ZEB1, TSHZ1, FGF7, RAD21L1, SSBP3, RECK, RP11-342M3.2, PLAAT5, WT1,
CBFA2T3, ALKBH7, RP11-137N23.1, RTN2, HSPB7, PDK2, ADAMTS5, RP11-529A4.4, AL034550.1, DLG2, HOXD4, PWWP3B, THAP8, PGM5P4, PBXIP1, BEX3, ABCA4, RP11-578F21.10, EVI5L, ZNF618, INAFM1, ISM1, EVX2, SH3PXD2B, LRFN1,
SALL1, BPIFB4, TIMP2, FBLN5, PRG2, CD99L2, CXXC5, HSPB2, TMOD1, PCDHB4, PCDHGA2, TWIST2, RAB13, TECTA, PEBP4, TBC1D16, MRPL41, CRACD, RBMXP4, MXRA8, EFNA2, GPC6, TCF21, VPS37D, SAT2,
LXN, SERINC4, CEBPD, ANGPTL2, NICOL1, FOXO6, NKX2-8, CNTN4, BCL2L10, MARCKSL1, TMEM240, CTSF, WIPI1, DNMT3L, RTL8B, RP5-1052I5.2, COL1A2, CDH11, FMOD, AC104532.2, GPR161, PRRX1, MAPK10, FAM162B, RP11-80H5.5,
RPRM, HOXD13, PAM, LRRC26, RAB11FIP3, C1S, AC026369.1, NDN, ANTXR1, EMC6, VAT1L, SERPINH1, BCL9, LOC100421166, CXCL12, WNT2, MAPRE3, SNX9, RP11-313M3.1, FDXR, XPNPEP2, TEAD2, HABP4, MEDAG, PDZRN3,
CAPN6, METTL24, CYCSP6, CLMP, CYBRD1, SMPDL3A, GVINP2, CNRIP1, CPXM1, INO80B, LRFN5, TESK1, COL24A1, SNAP91, PVRIG2P, ACOT1, DCN, COL14A1, RTN4R, PCDHB5, PCDHGB2, PDGFRA, ATP6V0C, TIMP3, VAT1,
CACNG3, ADAM33, GOLM1, MAP1A, AC003006.7, PCDHB7, CABLES1, RSPO1, HEPH, STUB1, PLPP4, PCDHA3, DCBLD1, MASP1, SPATC1L, PCDHA6, CHCHD10, HOXD12, DIXDC1, RASL12, TP53INP2, CTD-2410N18.5, TRIR, RP5-1061H20.3, SPHKAP,
REEP6, PCDHGB7, CKAP4, LIMS4, DBX2, CNTN6, MAP6, C1R, BFSP1, TMEM215, MMP2, RAB5C, PCDHB3, CPLX1, SLC2A10, SELENOM, SPON2, ATAT1, FRZB, PCDHGB4, GSC, MMP15, TCEAL2, RTL8C, GPSM1,
TMEM132D, IRS1, ELFN1, SERPINF1, SOX12, WFS1, CH507-9B2.2, MRPS34, DDO, RNF144A, FZD2, ZNF428, BRINP1, KIF3C, MAN1A1, LRCH2, BORCS6, RP13-685P2.8, KANK2, NBL1, FAM131B, WWTR1, TRIM6-TRIM34, PCDHA7, GDPD3,
MRPL23, PAGE1, RET, FAM20A, INPP5J, MSRB3, MKX, HSD17B14, BOC, C1QL2, PCDHGB3, NOL4, ZIM2, PKIG, NLGN1, AXIN2, PCDHGA4, PCDHGA12, MFAP5, PCDHGA3, CCDC92, TAC1, DCAF12L2, WBP1L, CTD-2134P3.2
